# minus-end directed microtubule sliding

Organism: Drosophila melanogaster
Source: Gene Ontology annotations
Aspect: biological process
Evidence codes: IDA direct assay

The movement of one microtubule along another microtubule, where the motion is directed towards the minus ends of the microtubules.

Genes annotated directly (1):
- ncd (non-claret disjunctional): involved in, IDA PMID:17141610

Identifier: GO:0031534
Parent terms: is a microtubule sliding
